Ardeparin Action Pathway
Homo sapiens, SMPDB, Enrichment Map gene sets

Identifier: SMP0000275

Genes (21):
KLKB1, PLG, F10, FGA, F13A1, F11, F9, F12, PLAT, F2, SERPINC1, FGB, FGG, F7, GGCX, VKORC1, F3, COL1A1, F5, F13B, F8
